Organism: Rattus norvegicus
Source: Alliance of Genome Resources disease annotations
Evidence codes: IEA electronic annotation

Associated genes (2):
- Rad21 (RAD21 cohesin complex component): implicated via orthology, IEA based on RAD21 (Hsa), vtd (Dme)
- Rad21l1 (RAD21 cohesin complex component like 1): implicated via orthology, IEA based on vtd (Dme)

Disease: Cornelia de Lange syndrome 4
A Cornelia de Lange syndrome that has material basis in heterozygous mutation in the RAD21 gene, which encodes a component of the cohesin complex, on chromosome 8q24.
Identifier: DOID:0080508
Synonyms: CDLS4; Cornelia de Lange syndrome 4 with or without midline brain defects
Parent terms: is a autosomal dominant disease; is a Cornelia de Lange syndrome
